PMF1 (Homo sapiens): relations recorded in curated interaction databases

PMF1 interacts with ADNP (BioGRID) [PMID 24981860]; ADNP2 (BioGRID) [PMID 24981860]; ALOX5 (IntAct/BioGRID) [PMID 28514442, 33961781]; ATG16L1 (IntAct/BioGRID) [PMID 28514442, 33961781]; BAG6 (IntAct) [PMID 32814053]; BICD2 (IntAct/BioGRID) [PMID 28514442, 32296183, 33961781]; BUB1 (IntAct) [PMID 20360068]; BUB1B (IntAct/BioGRID) [PMID 25852190]; CATSPER1 (IntAct/BioGRID) [PMID 32296183]; CBX1 (IntAct/BioGRID) [PMID 24981860, 27705803, 35271311]; CBX3 (IntAct/BioGRID) [PMID 24981860, 27705803, 33961781]; CBX5 (IntAct/BioGRID) [PMID 20562864, 24981860, 27705803, 33961781]; CENPC (IntAct/BioGRID) [PMID 28514442, 33961781]; CEP126 (IntAct/BioGRID/HPRD) [PMID 16169070]; CEP89 (IntAct/BioGRID) [PMID 28514442, 33961781]; CHAF1A (BioGRID) [PMID 24981860]; CHAF1B (BioGRID) [PMID 24981860]; CHAMP1 (BioGRID) [PMID 24981860]; CHD4 (BioGRID) [PMID 24981860]; CMTM6 (BioGRID) [PMID 26186194, 33961781]; COPS6 (IntAct/BioGRID/HPRD) [PMID 16169070]; COPS7A (BioGRID/HPRD) [PMID 12020345]; COPS7B (HPRD) [PMID 12020345]; CRMP1 (IntAct/BioGRID/HPRD) [PMID 16169070]; DDIT4 (IntAct) [PMID 32814053].
PMF1 interacts with DDX39A (BioGRID) [PMID 32393512]; DSN1 (IntAct/BioGRID/HPRD) [PMID 15502821, 20404110, 24981860, 26186194, 26496610, 27705803 and 2 more]; DTNB (BioGRID) [PMID 33961781]; DUSP16 (BioGRID) [PMID 33961781]; EFHC1 (IntAct/BioGRID) [PMID 32296183]; EGLN3 (IntAct/BioGRID) [PMID 26972000]; EHMT1 (BioGRID) [PMID 24981860]; EHMT2 (BioGRID) [PMID 24981860]; ENG (IntAct/BioGRID) [PMID 31540324]; FBXO28 (IntAct/BioGRID) [PMID 28514442, 32296183, 33961781]; FBXO38 (BioGRID) [PMID 30804394]; GCC2 (IntAct/BioGRID) [PMID 28514442, 33961781]; GDF9 (IntAct/BioGRID/HPRD) [PMID 16169070]; GFER (BioGRID) [PMID 26186194]; GIT1 (IntAct/BioGRID/HPRD) [PMID 16169070]; GNPAT (BioGRID) [PMID 26186194, 33961781]; H3C1 (BioGRID) [PMID 36089195]; H3C10 (BioGRID) [PMID 36089195]; H3C11 (BioGRID) [PMID 36089195]; H3C12 (BioGRID) [PMID 36089195]; H3C2 (BioGRID) [PMID 36089195]; H3C3 (BioGRID) [PMID 36089195]; H3C4 (BioGRID) [PMID 36089195]; H3C6 (BioGRID) [PMID 36089195]; H3C7 (BioGRID) [PMID 36089195].
PMF1 interacts with H3C8 (BioGRID) [PMID 36089195]; HNRNPL (BioGRID) [PMID 28611215]; HSP90AA1 (BioGRID) [PMID 20404110]; HSPA4 (BioGRID) [PMID 35271311]; HTT (IntAct) [PMID 32814053]; ING5 (IntAct/BioGRID) [PMID 24981860]; KDM1A (IntAct/BioGRID) [PMID 23455924]; KIF21B (IntAct/BioGRID) [PMID 28514442, 33961781]; KLF11 (IntAct) [PMID 32814053]; KNL1 (IntAct/BioGRID) [PMID 26496610, 28514442, 33961781]; LRIF1 (BioGRID) [PMID 24981860]; MED31 (IntAct/BioGRID/HPRD) [PMID 16169070]; MESD (IntAct/BioGRID) [PMID 32296183]; MIS12 (IntAct/BioGRID/HPRD) [PMID 15371340, 15502821, 20360068, 21199919, 24981860, 25416956 and 5 more]; MLF1 (IntAct/BioGRID) [PMID 28514442]; MLLT10 (IntAct/BioGRID) [PMID 28514442]; NDC80 (IntAct/BioGRID) [PMID 28514442, 33961781]; NDUFAF6 (BioGRID) [PMID 33961781]; NFE2L2 (IntAct/BioGRID/HPRD) [PMID 10419538, 12020345, 32911434]; NRBF2 (IntAct/BioGRID) [PMID 28514442, 33961781]; NSL1 (IntAct/BioGRID) [PMID 21199919, 24981860, 26186194, 28514442, 33961781]; NSMCE1 (IntAct/BioGRID) [PMID 26186194, 28514442, 33961781]; NUF2 (IntAct/BioGRID) [PMID 26496610, 28514442, 33961781]; NUP58 (IntAct) [PMID 32814053]; PANK2 (IntAct) [PMID 32814053].
PMF1 interacts with PCGF6 (BioGRID) [PMID 24981860]; PGRMC2 (BioGRID) [PMID 26186194]; POGZ (BioGRID) [PMID 24981860]; PPP1CC (IntAct/BioGRID) [PMID 26186194, 28514442, 30344098, 33961781]; PPP1R21 (BioGRID) [PMID 33961781]; PTN (IntAct/BioGRID/HPRD) [PMID 16169070]; RGPD8 (IntAct/BioGRID) [PMID 28514442, 33961781]; RPS19BP1 (BioGRID) [PMID 24981860]; RUFY1 (IntAct/BioGRID) [PMID 28514442, 33961781]; RUFY2 (IntAct/BioGRID) [PMID 28514442, 33961781]; S100P (BioGRID) [PMID 33961781]; SCAI (BioGRID) [PMID 24981860]; SEC63 (BioGRID) [PMID 26186194]; SGO1 (BioGRID) [PMID 24981860]; SGTB (BioGRID) [PMID 26186194, 33961781]; SHC3 (IntAct/BioGRID) [PMID 32296183]; SPC24 (IntAct/BioGRID) [PMID 24981860, 26186194, 26496610, 28514442, 33961781]; SPC25 (IntAct/BioGRID) [PMID 26186194, 28514442, 33961781]; SPRED1 (IntAct) [PMID 32814053]; STRN (BioGRID) [PMID 33961781]; STRN3 (BioGRID) [PMID 33961781]; STXBP4 (IntAct/BioGRID) [PMID 28514442]; SUGT1 (BioGRID) [PMID 20404110, 22869522]; TALDO1 (IntAct/BioGRID) [PMID 26186194, 28514442]; TBC1D21 (IntAct/BioGRID) [PMID 32296183].
PMF1 interacts with TCP10L (BioGRID) [PMID 21988832]; TPST2 (BioGRID) [PMID 33961781]; TRIM25 (BioGRID) [PMID 29117863]; TSNAX (IntAct/BioGRID) [PMID 28514442, 32296183, 33961781]; UBE2S (BioGRID) [PMID 27593939]; USHBP1 (IntAct/BioGRID) [PMID 25416956]; WDR45B (BioGRID) [PMID 26186194, 33961781]; WIZ (BioGRID) [PMID 24981860]; YBEY (BioGRID) [PMID 24981860]; ZC4H2 (IntAct/BioGRID) [PMID 28514442, 33961781]; ZMPSTE24 (BioGRID) [PMID 26186194, 33961781]; ZNF644 (BioGRID) [PMID 24981860]; ZRANB1 (BioGRID) [PMID 26186194, 33961781]; ZWINT (IntAct/BioGRID) [PMID 15824131, 20360068, 24981860, 26186194, 26496610, 28514442 and 1 more].
PMF1 is in a complex with CBX5 (CORUM) [PMID 15502821]; DSN1 (IntAct/CORUM) [PMID 14681455, 15502821, 21633384, 23418356]; MIS12 (IntAct/CORUM) [PMID 14681455, 15502821, 21633384, 23418356]; NSL1 (IntAct/CORUM) [PMID 14681455, 15502821, 21633384, 23418356]; ZWINT (CORUM) [PMID 15502821].